Attention Deficit and Disruptive Behavior Disorders
Rattus norvegicus, Rat Genome Database disease ontology annotations

Includes two similar disorders: oppositional defiant disorder and CONDUCT DISORDERS. Symptoms occurring in children with these disorders include: defiance of authority figures, angry outbursts, and other antisocial behaviors.

Identifier: DOID:9009161
Synonyms: Disruptive Behavior Disorder
Parent terms: is a specific developmental disorder; is a Neurodevelopmental Disorders
Child terms with annotated genes: attention deficit hyperactivity disorder (324); conduct disorder (6); Epilepsy, X-linked, with or without impaired intellectual development and dysmorphic features (3)
Further genes annotated only to more specific terms: 321
Evidence codes: ISO sequence orthology

Genes annotated directly (8):
- Ankrd11 (ankyrin repeat domain 11): ISO from ClinVar PMID:21782149
- Ar (androgen receptor): ISO PMID:10380986
- Drd4 (dopamine receptor D4): ISO PMID:17572775; ISO from CTD PMID:20731709
- S100b (S100 calcium binding protein B): ISO from CTD PMID:25451971
- Shank3 (SH3 and multiple ankyrin repeat domains 3): ISO from ClinVar
- Tnrc6b (trinucleotide repeat containing adaptor 6B): ISO from ClinVar PMID:25741868
- Trrap (transformation/transcription domain-associated protein): ISO from ClinVar PMID:25741868
- Tuba1a (tubulin, alpha 1A): ISO from ClinVar PMID:25741868
